Organism: Homo sapiens
Source: Harmonizome dataset DISEASES Text-mining Gene-Disease Association Evidence Scores 2025
Set type: disease
Association: gene-disease associations from automated text-mining of biomedical literature
Measurement: association by text-mining

Genes (119):
GFAP OBP2A NF1 SLC6A12 NES GDF6 BDNF NGF RTN4 NTF3 GDF3 TBX6 POC5 OLIG2 RBFOX3 GDNF PHEX NKX2-8 CRP GAP43 MATN1 MBP CEP126 PTPRS OMG
CNTF PPP1R26 FGF2 PTK7 PAX1 CMC4 ALB PTH TAC1 UNCX ZWINT FGFR3 KRT75 FOXJ1 FGF23 CHDH AIF1 IL1B FGFR2 FGF4 LINGO1 TBXT IGF1 IL6 MESP2
EMP1 FGF8 FGF18 NCAN TNF NFIX AQP1 PXDNL FGF9 MOG NGB SYP FGF20 FGF17 FGF10 FGF1 PXDN MEOX1 ADGRG6 SHH FGF22 FGF16 FGF6 ABCA1 CYREN
FGF5 RTN4R GNAS FUNDC2 FGF3 NOTCH3 ITGAD FGF7 ASPN SPG11 KIAA1549 LBX1 TNFSF11 CRTAP HGFAC BCAN EGF AQP9 FBN1 MAG ACY1 RPL13 TUBGCP6 NFIC TRPV1
SOD1 NFIA ARHGAP17 SLC34A3 EOGT EDC3 UCHL1 MNX1 CREBBP NEFL EZHIP SALL1 INPP5B CHD3 SMOC2 NF2 TARDBP PIK3CA SEZ6L

Set: Syringomyelia
